SMOKING STATUS (HEAVY VS NEVER)
Homo sapiens, Enrichr library GWAS Catalog 2025

Set type: genes mapped to variants associated with a trait
Resource: https://www.ebi.ac.uk/gwas

Genes (15):
NCAM1 NOL4L ITGA8 FAM241A ZNF394 F3 FIBCD1 CNTNAP2 PITX2 DNAH8 CHRNA4 LAMC3 ADCY2 PLPPR5 TPK1
